Gene set: Liver-macrophage
Species: Homo sapiens
Database: Enrichr library Tabula Sapiens
Set type: marker genes of a cell type
Resource: https://tabula-sapiens-portal.ds.czbiohub.org/

Genes (100):
- ACTG1 (actin gamma 1)
- ATP5F1E (ATP synthase F1 subunit epsilon)
- B2M (beta-2-microglobulin)
- BTG1 (BTG anti-proliferation factor 1)
- C1QA (complement C1q A chain)
- C1QB (complement C1q B chain)
- C1QC (complement C1q C chain)
- CCL3 (C-C motif chemokine ligand 3)
- CCL4 (C-C motif chemokine ligand 4)
- CD163 (CD163 molecule)
- CD74 (CD74 molecule)
- CEBPB (CCAAT enhancer binding protein beta)
- CST3 (cystatin C)
- CTSB (cathepsin B)
- CTSS (cathepsin S)
- CXCL2 (C-X-C motif chemokine ligand 2)
- CXCL3 (C-X-C motif chemokine ligand 3)
- CXCL8 (C-X-C motif chemokine ligand 8)
- CYBA (cytochrome b-245 alpha chain)
- EEF1A1 (eukaryotic translation elongation factor 1 alpha 1)
- EIF1 (eukaryotic translation initiation factor 1)
- EREG (epiregulin)
- FCER1G (Fc epsilon receptor Ig)
- FOS (Fos proto-oncogene, AP-1 transcription factor subunit)
- FTH1 (ferritin heavy chain 1)
- FTL (ferritin light chain)
- GLUL (glutamate-ammonia ligase)
- GPR183 (G protein-coupled receptor 183)
- GPX1 (glutathione peroxidase 1)
- H3-3B (H3.3 histone B)
- HLA-DPA1 (major histocompatibility complex, class II, DP alpha 1)
- HLA-DRA (major histocompatibility complex, class II, DR alpha)
- IER3 (immediate early response 3)
- IL1B (interleukin 1 beta)
- JUND (JunD proto-oncogene, AP-1 transcription factor subunit)
- LYZ (lysozyme)
- MT-ATP6 (mitochondrially encoded ATP synthase 6)
- MT-CO1 (mitochondrially encoded cytochrome c oxidase I)
- MT-CO2 (mitochondrially encoded cytochrome c oxidase II)
- MT-CO3 (mitochondrially encoded cytochrome c oxidase III)
- MT-CYB (mitochondrially encoded cytochrome b)
- MT-ND1 (mitochondrially encoded NADH dehydrogenase 1)
- MT-ND2 (mitochondrially encoded NADH dehydrogenase 2)
- MT-ND3 (mitochondrially encoded NADH dehydrogenase 3)
- MT-ND4 (mitochondrially encoded NADH dehydrogenase 4)
- MT-ND4L (mitochondrially encoded NADH 4L dehydrogenase)
- MT-ND5 (mitochondrially encoded NADH dehydrogenase 5)
- NAMPT (nicotinamide phosphoribosyltransferase)
- NFKBIA (NFKB inhibitor alpha)
- NPC2 (NPC intracellular cholesterol transporter 2)
- PABPC1 (poly(A) binding protein cytoplasmic 1)
- PNRC1 (proline rich nuclear receptor coactivator 1)
- PTMA (prothymosin alpha)
- RPL11 (ribosomal protein L11)
- RPL12 (ribosomal protein L12)
- RPL15 (ribosomal protein L15)
- RPL18A (ribosomal protein L18a)
- RPL21 (ribosomal protein L21)
- RPL26 (ribosomal protein L26)
- RPL28 (ribosomal protein L28)
- RPL30 (ribosomal protein L30)
- RPL32 (ribosomal protein L32)
- RPL34 (ribosomal protein L34)
- RPL36 (ribosomal protein L36)
- RPL37 (ribosomal protein L37)
- RPL39 (ribosomal protein L39)
- RPL41 (ribosomal protein L41)
- RPL6 (ribosomal protein L6)
- RPL9 (ribosomal protein L9)
- RPLP1 (ribosomal protein lateral stalk subunit P1)
- RPLP2 (ribosomal protein lateral stalk subunit P2)
- RPS11 (ribosomal protein S11)
- RPS13 (ribosomal protein S13)
- RPS14 (ribosomal protein S14)
- RPS15A (ribosomal protein S15a)
- RPS18 (ribosomal protein S18)
- RPS19 (ribosomal protein S19)
- RPS23 (ribosomal protein S23)
- RPS24 (ribosomal protein S24)
- RPS27 (ribosomal protein S27)
- RPS27A (ribosomal protein S27a)
- RPS28 (ribosomal protein S28)
- RPS3A (ribosomal protein S3A)
- RPS4X (ribosomal protein S4 X-linked)
- RPS6 (ribosomal protein S6)
- RPS8 (ribosomal protein S8)
- S100A11 (S100 calcium binding protein A11)
- S100A4 (S100 calcium binding protein A4)
- SH3BGRL3 (SH3 domain binding glutamate rich protein like 3)
- SOD2 (superoxide dismutase 2)
- SRGN (serglycin)
- THBS1 (thrombospondin 1)
- TIMP1 (TIMP metallopeptidase inhibitor 1)
- TMSB10 (thymosin beta 10)
- TMSB4X (thymosin beta 4 X-linked)
- TNFAIP3 (TNF alpha induced protein 3)
- TPT1 (tumor protein, translationally-controlled 1)
- UBA52 (ubiquitin A-52 residue ribosomal protein fusion product 1)
- VIM (vimentin)
- ZFP36 (ZFP36 zinc finger CCCH-type)
